Curated Gene Ontology annotations of one organism
Evidence codes: ISS sequence or structural similarity

DNA binding, bending (molecular function, GO:0008301)
- N331_07545 (High mobility group protein B3): enables, ISS

DNA-binding transcription factor binding (molecular function, GO:0140297)
- N331_09774 (c-SKI SMAD4-binding domain-containing protein): enables, ISS

G protein-coupled photoreceptor activity (molecular function, GO:0008020)
- N331_06832 (G-protein coupled receptors family 1 profile domain-containing protein): enables, ISS

all-trans-retinyl-ester hydrolase, 11-cis retinol forming activity (molecular function, GO:0052885)
- N331_02222 (Retinoid isomerohydrolase): enables, ISS

alpha-actinin binding (molecular function, GO:0051393)
- N331_02759 (Alpha-actinin-1): enables, ISS

calcium ion binding (molecular function, GO:0005509)
- N331_05147 (Troponin C, slow skeletal and cardiac muscles): enables, ISS

carbon monoxide binding (molecular function, GO:0070025)
- N331_07779 (Myoglobin): enables, ISS

cardiolipin binding (molecular function, GO:1901612)
- N331_02222: enables, ISS

choline O-acetyltransferase activity (molecular function, GO:0004102)
- N331_02587 (Choline O-acetyltransferase): enables, ISS

four-way junction DNA binding (molecular function, GO:0000400)
- N331_07545: enables, ISS

oxygen binding (molecular function, GO:0019825)
- N331_07779: enables, ISS

phosphatidylcholine binding (molecular function, GO:0031210)
- N331_02222: enables, ISS

phosphatidylserine binding (molecular function, GO:0001786)
- N331_02222: enables, ISS

protein domain specific binding (molecular function, GO:0019904)
- N331_09774: enables, ISS

protein homodimerization activity (molecular function, GO:0042803)
- N331_09774: enables, ISS
- N331_02759: enables, ISS

sequence-specific DNA binding (molecular function, GO:0043565)
- N331_09774: enables, ISS

transcription corepressor activity (molecular function, GO:0003714)
- N331_12894 (Histone deacetylase 3): enables, ISS

tyrosine 3-monooxygenase activity (molecular function, GO:0004511)
- N331_10836 (Tyrosine 3-monooxygenase): enables, ISS

vinculin binding (molecular function, GO:0017166)
- N331_02759: enables, ISS

DNA geometric change (biological process, GO:0032392)
- N331_07545: involved in, ISS

absorption of visible light (biological process, GO:0016038)
- N331_07210 (Rhodopsin): involved in, ISS

activation of GTPase activity (biological process, GO:0090630)
- N331_06622 (Syndecan): involved in, ISS

cellular response to light stimulus (biological process, GO:0071482)
- N331_06832: involved in, ISS

courtship behavior (biological process, GO:0007619)
- N331_10836: involved in, ISS

endochondral bone morphogenesis (biological process, GO:0060350)
- N331_06286 (Bone morphogenetic protein receptor type-2): involved in, ISS

epithelial to mesenchymal transition involved in endocardial cushion formation (biological process, GO:0003198)
- N331_06960 (Ribosome receptor lysine/proline rich domain-containing protein): involved in, ISS

grooming behavior (biological process, GO:0007625)
- N331_10836: involved in, ISS

light absorption (biological process, GO:0016037)
- N331_07210: involved in, ISS

mRNA stabilization (biological process, GO:0048255)
- N331_12887 (Glucagon / GIP / secretin / VIP family domain-containing protein): involved in, ISS

mesenchyme migration (biological process, GO:0090131)
- N331_04653 (Actin, aortic smooth muscle): involved in, ISS

muscle cell proliferation (biological process, GO:0033002)
- N331_04472 (Growth/differentiation factor 8): involved in, ISS

negative regulation of DNA-templated transcription (biological process, GO:0045892)
- N331_09774: involved in, ISS

negative regulation of gene expression (biological process, GO:0010629)
- N331_07264 (Hepatocyte growth factor): involved in, ISS (occurs in skeletal muscle satellite cell); involved in, ISS

negative regulation of myoblast proliferation (biological process, GO:2000818)
- N331_04472: involved in, ISS

negative regulation of satellite cell differentiation (biological process, GO:1902725)
- N331_04472: involved in, ISS
- N331_06622: involved in, ISS
- N331_07264: involved in, ISS

negative regulation of skeletal muscle satellite cell proliferation (biological process, GO:1902723)
- N331_04472: involved in, ISS
- N331_06622: involved in, ISS

phototransduction, visible light (biological process, GO:0007603)
- N331_06832: involved in, ISS

positive regulation of cartilage development (biological process, GO:0061036)
- N331_06286: involved in, ISS

positive regulation of gene expression (biological process, GO:0010628)
- N331_04653: involved in, ISS (has input UniProtKB:E1C3A6)
- N331_07264: involved in, ISS (occurs in skeletal muscle satellite cell); involved in, ISS

positive regulation of protein localization to plasma membrane (biological process, GO:1903078)
- N331_06622: involved in, ISS

positive regulation of protein phosphorylation (biological process, GO:0001934)
- N331_07264: involved in, ISS (occurs in skeletal muscle satellite cell)

positive regulation of protein tyrosine kinase activity (biological process, GO:0061098)
- N331_06622: involved in, ISS

positive regulation of skeletal muscle satellite cell proliferation (biological process, GO:1902724)
- N331_07264: involved in, ISS

prolactin secretion (biological process, GO:0070459)
- N331_12887: involved in, ISS

proteoglycan biosynthetic process (biological process, GO:0030166)
- N331_06286: involved in, ISS

regulation of protein localization to plasma membrane (biological process, GO:1903076)
- N331_06622: involved in, ISS

response to antibiotic (biological process, GO:0046677)
- N331_03988 (Histidine kinase/HSP90-like ATPase domain-containing protein): involved in, ISS

response to cold (biological process, GO:0009409)
- N331_03988: involved in, ISS
- N331_01484 (Heat shock 70 kDa protein): involved in, ISS

response to growth hormone (biological process, GO:0060416)
- N331_02587: involved in, ISS (occurs in cholinergic neuron; occurs in spinal cord)
- N331_10836: involved in, ISS (occurs in brain)

response to heat (biological process, GO:0009408)
- N331_03988: involved in, ISS
- N331_02334 (Glucocorticoid receptor): involved in, ISS
- N331_01484: involved in, ISS

response to light stimulus (biological process, GO:0009416)
- N331_06242 (Guanine nucleotide-binding protein G(T) subunit alpha-1): involved in, ISS (part of pinealocyte; part of pineal body)

sarcomere organization (biological process, GO:0045214)
- N331_02759: involved in, ISS (occurs in skeletal muscle myoblast)

skeletal muscle fiber development (biological process, GO:0048741)
- N331_02759: involved in, ISS (occurs in skeletal muscle myoblast)

skeletal muscle satellite cell migration (biological process, GO:1902766)
- N331_06622: involved in, ISS
- N331_08806 (Transforming protein RhoA): involved in, ISS

social behavior (biological process, GO:0035176)
- N331_10836: involved in, ISS

vocalization behavior (biological process, GO:0071625)
- N331_10836: involved in, ISS

wound healing, spreading of cells (biological process, GO:0044319)
- N331_06622: involved in, ISS
- N331_08806: involved in, ISS

axon (cellular component, GO:0030424)
- N331_01032 (Neuronal acetylcholine receptor subunit alpha-7): located in, ISS (part of midbrain; part of diencephalic nucleus; part of neuropil)
- N331_06832: located in, ISS

bicellular tight junction (cellular component, GO:0005923)
- N331_02759: located in, ISS

cell body (cellular component, GO:0044297)
- N331_04653: located in, ISS (part of mesenchymal stem cell)

cell leading edge (cellular component, GO:0031252)
- N331_02759: located in, ISS

cytoplasm (cellular component, GO:0005737)
- N331_04653: located in, ISS (part of mesenchymal stem cell)
- N331_01032: located in, ISS (part of midbrain; part of diencephalic nucleus; part of neuropil)
- N331_08143 (Aquaporin-5): located in, ISS (part of crypt of Lieberkuhn of jejunum)
- N331_03988: located in, ISS
- N331_02334: located in, ISS
- N331_10459 (Eukaryotic translation initiation factor 2 subunit 1): located in, ISS
- N331_10836: located in, ISS (part of adrenal medulla)
- N331_07779: located in, ISS (part of pigmented layer of retina; part of outer plexiform layer of retina; part of retinal ganglion cell; part of camera-type eye photoreceptor cell)

dendrite (cellular component, GO:0030425)
- N331_01032: located in, ISS (part of midbrain; part of diencephalic nucleus; part of neuropil)

dense body (cellular component, GO:0097433)
- N331_02759: located in, ISS

extracellular region (cellular component, GO:0005576)
- N331_06960: located in, ISS
- N331_04472: located in, ISS
- N331_04330 (Prolactin): located in, ISS
- N331_04563 (Thyroglobulin type-1 domain-containing protein): located in, ISS

filopodium (cellular component, GO:0030175)
- N331_04653: located in, ISS (part of mesenchymal stem cell)

focal adhesion (cellular component, GO:0005925)
- N331_02759: located in, ISS

inner dense plaque of desmosome (cellular component, GO:0090637)
- N331_02759: located in, ISS

lamellipodium (cellular component, GO:0030027)
- N331_04653: located in, ISS (part of mesenchymal stem cell)
- N331_02759: located in, ISS

lateral plasma membrane (cellular component, GO:0016328)
- N331_02759: located in, ISS

membrane (cellular component, GO:0016020)
- N331_02222: located in, ISS
- N331_06242: located in, ISS (part of pinealocyte; part of pineal body)

nucleus (cellular component, GO:0005634)
- N331_09774: located in, ISS
- N331_03988: located in, ISS
- N331_02334: located in, ISS
- N331_06804 (Prospero domain-containing protein): located in, ISS

outer dense plaque of desmosome (cellular component, GO:0090636)
- N331_02759: located in, ISS

perikaryon (cellular component, GO:0043204)
- N331_01032: located in, ISS (part of midbrain; part of diencephalic nucleus; part of neuropil)
- N331_06832: located in, ISS

perinuclear region of cytoplasm (cellular component, GO:0048471)
- N331_06960: located in, ISS

plasma membrane (cellular component, GO:0005886)
- N331_05306 (Protein kinase C alpha type): located in, ISS

sarcolemma (cellular component, GO:0042383)
- N331_02759: located in, ISS

secretory granule (cellular component, GO:0030141)
- N331_06960: located in, ISS

smooth muscle dense body (cellular component, GO:0030486)
- N331_02759: located in, ISS

stress fiber (cellular component, GO:0001725)
- N331_02759: located in, ISS

terminal web (cellular component, GO:1990357)
- N331_02759: located in, ISS

transcription regulator complex (cellular component, GO:0005667)
- N331_09774: part of, ISS

zonula adherens (cellular component, GO:0005915)
- N331_02759: located in, ISS

Organism: Merops nubicus
